Organism: Homo sapiens
Source: Probes & Drugs

Targets (5):
- RORC (RAR related orphan receptor C): biochemical pActivity 4.45
- KDM4E (lysine demethylase 4E): biochemical pActivity 4.55
- MAPK1 (mitogen-activated protein kinase 1): biochemical pActivity 4.55
- NPSR1 (neuropeptide S receptor 1): biochemical pActivity 5.0
- FBXO3 (F-box protein 3): biochemical pActivity 4.75

Compound: PD231911
